Organism: Homo sapiens
Source: ChEA3 tissue library, osteoblast
Content: genes co-expressed with the factor in samples of this tissue

Co-expressed genes (300):
HSPA1B, NAMPT, CXCL8, CXCL2, RPS3AP15, CCL20, MRPL42P2, AC002075.3, MMP12, OPN1MW2, IL1RN, IL6, HSPA1A, SMOX, AC055876.1, HSPA7, KRTAP9-12P, HSPA6, BRIX1P1, KRTAP4-2, PSKH2, RP11-21G20.4, CTD-2515C13.1, AC016831.5, AK4P6,
OR4P1P, RP11-1094M14.1, RP11-266I3.8, RP11-3J11.1, RP11-497J7.1, RP11-640A1.4, RPL39P33, ADORA2BP1, AKR1C1, DUTP5, UBC, RP11-410C4.1, AC017104.4, AC009313.2, KRT8P23, SLC26A9, SSU72P6, NDUFAF4P2, FGFR3P1, FOXJ1, RP11-349G13.2, PIK3R6, RP11-513D4.3, ODF1, SPRY2,
CH507-9B2.1, SQSTM1, RP11-160C18.4, ICOSLG, PTGS2, LL0YNC03-29C1.1, RPL7P53, PITPNC1, SLC16A6, ARC, PREX1, FOXQ1, RASD1, BMP2, GPR84, TNFRSF1B, KCNF1, CTC-260E6.2, KRTAP13-2, PGD, TRIM16L, CTSL, RP11-432M8.8, RPL7L1P12, LPL,
AC114814.2, CFHR2, DEDD2, CTB-161J7.1, SRXN1, CXCL3, DNAJB1, PRSS22, AC093166.4, FER1L6, NTN1, MEPCE, PPP1R15A, PHLDA1, SPINK4, CACNA1G, AC064853.3, GJA8, GADD45G, ATF1P1, GPR68, PDPN, KLHL21, CYMP, AKR1B10,
TMEM95, TSC22D1, TPSP2, CDKN1A, ITPRIP, IL38, RP6-159A1.2, LORICRIN, RND3, KEAP1, THBD, MT1G, CH507-152C13.3, LIF, IRAK2, EEF1A1P39, SLC35G2, ASCL1, AC009014.3, COXFA4L3, CCL1, GDNF, THEMIS2, RP11-569G9.7, NANOGP4,
WNT5A, ABTB3, TDP2, ADCY8, SLC43A3, RPLP2P1, CCR1, ACP3, TREML3P, AREG, SQOR, OR5AU1, HCG4P8, CH507-9B2.2, EGLN3, NMB, AP001425.14, RP1-49C23.1, RP11-787D11.1, BRD2, FGF6, TXNRD1, NQO1, FRG2FP, TEX55,
LRIG1, PRDX1, SLC66A1, GLA, AMPD3, ATP5F1AP2, GID4, OSGIN1, FTHL18P, RP11-98D18.7, RP11-29O6.2, IL24, SLC26A3, GML, ACR, RPS7P12, CTD-2224J9.4, CTB-79E8.3, RGS16, MFSD2A, GABARAPL3, GSR, CTRB2, FTL, EREG,
AIFM2, BCL11B, MMP3, SLC6A15, PHC2, LAMB3, RP4-725G10.4, LLNLF-173C4.2, SAGE4P, ZNFX1, RP11-779O18.2, DRC5, LTA, CTD-2195M15.1, PPIF, NR1H2, AC073465.2, TALDO1, RPL21P13, PIM3, CXCR4, G6PD, SEMA4C, MT2A, ADAM30,
DNAJA4, NINJ1, MT1H, TGIF1, JARID2, WTAP, RP11-536C10.1, HSPH1, SYT4, LARP7P2, CNNM4, ZC3H12A, CALML3, AEN, AIM2, DUSP6, RP5-836E8.1, RPL7P51, BNIP3P33, NAMPTP1, AC254952.1, NOD2, TNFRSF10A, ZCCHC2, LONRF3,
TMBIM1, RLN3, TPM3P6, BCL2L10, DUSP5, HSP90AB1, RPP25, COPS8, RP11-11A9.1, CHST1, CTSS, SYNDIG1L, CHCHD2P8, RGS2, FAM32A, TMEM115, PPIL1P1, PROK2, CXCL1, WIPI2, GCH1, GPN2, NUMB, TACR1, ZCCHC12,
TRIM16, CD83, RP11-788A1.1, NTSR1, NOB1, RP11-420K14.9, RTN4RL2, HLA-C, DDX24, TRAF3IP2, ZSCAN5C, ZNF705D, CXCL6, GFPT2, DUSP10, STEAP1, NXF5, NFKBIA, AAMP, GALR2, GSC2, ZDHHC18, STIP1, GPATCH3, ST3GAL4,
RP11-561N12.5, IL6R, RP11-432B6.1, RP11-644F5.15, CBLN2, C19orf84, SMIM2, TAP1, ALAS1, FRAT1, SMIM43, OR6B1, DNAJA1, IRF9, HSD3B2, ZAR1L, RP11-578F21.9, GPR15, FTH1, POU2F2, CCDC70, VPS37B, KB-1125A3.10, NRROS, RRAD

Transcription factor: NR0B1 (nuclear receptor subfamily 0 group B member 1)
